ATP6V0A2 (Homo sapiens): relations recorded in curated interaction databases

ATP6V0A2 interacts with ACP2 (IntAct/BioGRID) [PMID 28514442]; AKT1 (BioGRID) [PMID 16027165]; ANKLE2 (IntAct/BioGRID) [PMID 28514442, 33961781]; ANLN (BioGRID) [PMID 33961781]; ANXA6 (IntAct/BioGRID) [PMID 28514442]; AQP1 (BioGRID) [PMID 33961781]; AQP5 (BioGRID) [PMID 33961781]; ATP11C (IntAct/BioGRID) [PMID 28514442, 33961781]; ATP5PB (IntAct/BioGRID) [PMID 28514442, 33961781]; ATP6AP1 (IntAct/BioGRID) [PMID 28514442, 33961781, 35271311]; ATP6AP2 (IntAct/BioGRID) [PMID 26186194, 28514442, 33961781, 35271311]; ATP6V0A1 (IntAct/BioGRID) [PMID 28514442, 33961781]; ATP6V0A4 (BioGRID) [PMID 33961781]; ATP6V0C (IntAct/BioGRID) [PMID 28514442, 33961781, 35271311]; ATP6V0D1 (IntAct/BioGRID) [PMID 28514442, 33961781, 35271311]; ATP6V0D2 (IntAct/BioGRID) [PMID 28514442, 33961781]; ATP6V0E1 (IntAct/BioGRID) [PMID 28514442, 33961781]; ATP6V1B1 (IntAct/BioGRID) [PMID 26186194, 28514442, 33961781]; ATP6V1B2 (IntAct/BioGRID) [PMID 28514442, 33961781, 35271311]; ATP6V1C1 (IntAct/BioGRID) [PMID 28514442, 33961781]; ATP6V1D (IntAct/BioGRID) [PMID 22939629, 28514442, 33961781]; ATP6V1E1 (IntAct/BioGRID) [PMID 28514442, 33961781]; ATP6V1F (IntAct/BioGRID) [PMID 28514442, 33961781, 35271311]; ATP6V1G2 (BioGRID) [PMID 33961781]; B4GALT3 (IntAct/BioGRID) [PMID 28514442, 33961781].
ATP6V0A2 interacts with BCAM (IntAct/BioGRID) [PMID 28514442, 33961781]; BTF3 (BioGRID) [PMID 33961781]; C10orf88 (BioGRID) [PMID 33961781]; CA9 (BioGRID) [PMID 28692057]; CANX (BioGRID) [PMID 35271311]; CAV1 (BioGRID) [PMID 33961781]; CCDC115 (IntAct/BioGRID) [PMID 28514442, 33961781, 35271311]; CD4 (IntAct/BioGRID) [PMID 28514442, 33961781]; CD8B (BioGRID) [PMID 33961781]; CERS2 (BioGRID) [PMID 33961781]; CERS6 (BioGRID) [PMID 33961781]; CLCN6 (IntAct/BioGRID) [PMID 28514442, 33961781]; COX11 (BioGRID) [PMID 33961781]; CYS1 (BioGRID) [PMID 33961781]; CYTH2 (IntAct/BioGRID/HPRD) [PMID 16415858, 21307348]; DNAJC25 (BioGRID) [PMID 33957083]; DNAJC5 (BioGRID) [PMID 33957083]; DNAJC6 (BioGRID) [PMID 33961781]; DRD2 (IntAct/BioGRID) [PMID 28298427]; EDEM1 (BioGRID) [PMID 33961781]; EDIL3 (BioGRID) [PMID 33961781]; ELAVL1 (BioGRID) [PMID 19322201]; EMC1 (BioGRID) [PMID 27342126]; EMP3 (BioGRID) [PMID 33961781]; ERICH5 (BioGRID) [PMID 33961781].
ATP6V0A2 interacts with ESR1 (IntAct/BioGRID) [PMID 31527615]; FAM131B (IntAct/BioGRID) [PMID 28514442]; FBL (BioGRID) [PMID 35271311]; FHIP2A (IntAct) [PMID 34882091]; FTH1 (BioGRID) [PMID 33961781]; FZD10 (IntAct/BioGRID) [PMID 28514442, 33961781]; GJB3 (BioGRID) [PMID 33961781]; GNAI1 (BioGRID) [PMID 26186194]; GPRC5D (BioGRID) [PMID 33961781]; HLA-DQA1 (BioGRID) [PMID 26186194, 33961781]; HOXB5 (BioGRID) [PMID 26186194]; KIAA2013 (IntAct/BioGRID) [PMID 28514442, 33961781]; KRTCAP3 (BioGRID) [PMID 33961781]; LAMP2 (BioGRID) [PMID 27244671]; LAMTOR1 (BioGRID) [PMID 33961781, 36476874]; LAMTOR5 (BioGRID) [PMID 33961781]; LGALS1 (BioGRID) [PMID 33961781]; LGALS8 (IntAct/BioGRID) [PMID 26186194, 28514442, 33961781]; LGALS9 (BioGRID) [PMID 31995728]; MARCKSL1 (IntAct/BioGRID) [PMID 28514442, 33961781]; MCAM (IntAct/BioGRID) [PMID 26186194, 28514442, 33961781]; MMGT1 (BioGRID) [PMID 27342126]; MS4A12 (BioGRID) [PMID 33961781]; MTUS2 (IntAct/BioGRID) [PMID 28514442, 33961781]; MUC1 (IntAct/BioGRID) [PMID 26186194, 28514442, 33961781].
ATP6V0A2 interacts with NPC1 (BioGRID) [PMID 33144569]; OBSL1 (BioGRID) [PMID 31343991]; OTULINL (BioGRID) [PMID 31056421]; PCDH10 (BioGRID) [PMID 33961781]; PLPP4 (BioGRID) [PMID 33961781]; POMGNT1 (IntAct/BioGRID) [PMID 28514442, 33961781]; PPY (BioGRID) [PMID 33961781]; PTRH2 (BioGRID) [PMID 22939629]; RAB14 (BioGRID) [PMID 35271311]; RAB1A (BioGRID) [PMID 35271311]; RAB1B (BioGRID) [PMID 35271311]; REEP5 (IntAct/BioGRID) [PMID 26496610]; RHOA (BioGRID) [PMID 31871319]; RNF128 (BioGRID) [PMID 32614325]; RNF148 (BioGRID) [PMID 32614325]; RNFT1 (BioGRID) [PMID 32614325]; RPL10L (BioGRID) [PMID 22939629]; RPS15 (BioGRID) [PMID 22939629]; RPS2 (BioGRID) [PMID 22939629]; SAR1A (BioGRID) [PMID 35844135]; SAR1B (BioGRID) [PMID 35844135]; SDHA (BioGRID) [PMID 33961781]; SERINC2 (IntAct/BioGRID) [PMID 26186194, 28514442, 33961781]; SFT2D1 (BioGRID) [PMID 33961781]; SFTPC (IntAct/BioGRID) [PMID 28514442].
ATP6V0A2 interacts with SLC14A1 (BioGRID) [PMID 33961781]; SLC25A3 (BioGRID) [PMID 22939629]; SLC2A1 (BioGRID) [PMID 33961781]; SLC34A2 (IntAct/BioGRID) [PMID 28514442, 33961781]; SPRYD7 (IntAct/BioGRID) [PMID 28514442, 33961781]; STK16 (BioGRID) [PMID 33961781]; STUM (BioGRID) [PMID 33961781]; STX12 (BioGRID) [PMID 35271311]; SYT6 (BioGRID) [PMID 33961781]; TCIRG1 (BioGRID) [PMID 33961781]; TCTN3 (IntAct/BioGRID) [PMID 26638075]; TGOLN2 (BioGRID) [PMID 35696571]; TMCC3 (IntAct/BioGRID) [PMID 28514442, 33961781]; TMEM185A (IntAct/BioGRID) [PMID 26186194, 28514442, 33961781]; TMEM199 (IntAct/BioGRID) [PMID 28514442, 33961781, 35271311]; TMEM63B (IntAct/BioGRID) [PMID 28514442, 33961781]; TREM2 (BioGRID) [PMID 33961781]; TRIM67 (BioGRID) [PMID 36215168]; TTC9C (BioGRID) [PMID 33961781]; TUBD1 (BioGRID) [PMID 33961781]; TYW1 (IntAct/BioGRID) [PMID 28514442]; VAMP3 (BioGRID) [PMID 35271311]; VMA21 (IntAct/BioGRID) [PMID 28514442, 33961781, 35271311]; XKR4 (BioGRID) [PMID 33961781]; ZNRF2 (BioGRID) [PMID 27244671].
ATP6V0A2 is in a complex with ATP6AP1 (IntAct) [PMID 14681455, 32001091, 33065002]; ATP6AP2 (IntAct) [PMID 14681455, 32001091, 33065002]; ATP6V0B (IntAct) [PMID 14681455, 32001091, 33065002]; ATP6V0C (IntAct) [PMID 14681455, 32001091, 33065002]; ATP6V1A (IntAct) [PMID 14681455, 32001091, 33065002]; ATP6V1D (IntAct) [PMID 14681455, 32001091, 33065002]; ATP6V1F (IntAct) [PMID 14681455, 32001091, 33065002]; ATP6V1H (IntAct) [PMID 14681455, 32001091, 33065002]; RNASEK (IntAct) [PMID 14681455, 32001091, 33065002].